C-C chemokine receptor activity
Bos taurus, Gene Ontology annotations

Combining with a C-C chemokine and transmitting the signal from one side of the membrane to the other to initiate a change in cell activity. C-C chemokines do not have an amino acid between the first two cysteines of the characteristic four-cysteine motif.

Identifier: GO:0016493
Parent terms: is a chemokine receptor activity
Child terms with annotated genes: C-C motif chemokine 19 receptor activity (1)
Aspect: molecular function
Evidence codes: IBA biological aspect of ancestor; IEA electronic annotation; ISS sequence or structural similarity

Genes annotated directly (2):
- CCR5 (C-C motif chemokine receptor 5): enables, IEA; ISS; IBA
- GPR75 (G protein-coupled receptor 75): enables, IBA; IEA

Genes annotated directly: enables, IEA (7):
- CCR2 (C-C motif chemokine receptor 2)
- CCR9 (C-C motif chemokine receptor 9)
- MAS1 (MAS1 proto-oncogene, G protein-coupled receptor)
- CCR7 (C-C motif chemokine receptor 7)
- CCR4 (C-C motif chemokine receptor 4)
- CCR1 (C-C motif chemokine receptor 1)
- CCR10 (C-C motif chemokine receptor 10)

Genes annotated directly: enables, IBA (8):
ACKR2, CXCR1, CCRL2, XCR1, CX3CR1, CXCR4, CXCR5, ACKR4

Genes annotated directly: enables, IEA; IBA (5):
CCR3, CCR6, CCR8, CXCR3, LOC529196
